Organism: Drosophila melanogaster
Source: Alliance of Genome Resources disease annotations
Evidence codes: IEA electronic annotation

Associated genes (1):
- Iml1 (Increased minichromosome loss 1): implicated, CEA (P{GD7476}unspecified) PMID:37071290; CEA (P{KK101116}unspecified) PMID:37071290 | implicated via orthology, IEA based on DEPDC5 (Hsa)

Disease: familial focal epilepsy with variable foci 1
A familial focal epilepsy with variable foci that is characterized by focal seizures arising from different cortical regions in different family members and that has material basis in heterozygous mutation in the DEPDC5 gene on chromosome 22q12.
Identifier: DOID:0081421
Synonyms: FFEVF1; partial epilepsy with variable foci
Parent terms: is a familial focal epilepsy with variable foci
